# cellular detoxification of cadmium ion

Organism: Mus musculus
Source: Gene Ontology annotations
Aspect: biological process
Evidence codes: IEA electronic annotation; ISO sequence orthology; ISS sequence or structural similarity

Any process that reduces or removes the toxicity of cadmium cations in a cell. These include transport of cadmium cations away from sensitive areas and to compartments or complexes whose purpose is sequestration.

Genes annotated directly (3):
- Slc39a8 (solute carrier family 39 (metal ion transporter), member 8): involved in, ISS; IEA; ISO
- Slc11a1 (solute carrier family 11 (proton-coupled divalent metal ion transporters), member 1): involved in, IEA; ISO
- Abcb6 (ATP-binding cassette, sub-family B member 6): involved in, ISS; IEA; ISO

Identifier: GO:0098849
Parent terms: is a detoxification of cadmium ion; is a cellular detoxification of metal ion; part of cellular response to cadmium ion
